Organism: Gallus gallus
Source: Gene Ontology annotations
Aspect: cellular component
Evidence codes: IEA electronic annotation

Genes annotated directly: part of, IEA (5):
COQ3, COQ4, COQ5, COQ7, COQ9

GO term: ubiquinone biosynthesis complex
A protein complex composed of enzymes and accessory factors of the ubiquinone (CoQ) biosynthesis pathway. In E. coli, the complex is composed of seven proteins: UbiE, F, G, H, I, J and K. In eukaryotes, the complex is located on the matrix face of the inner mitochondrial membrane and includes COQ3, COQ4, COQ5, COQ6, COQ7, COQ9.
Identifier: GO:0110142
Synonyms: complex Q; CoQ Biosynthetic Complex; CoQ metabolon; CoQ-synthome; Ubi complex
Parent terms: is a catalytic complex
